PFOCR Pathways 2023
Organism: Homo sapiens
Source: Enrichr
Each entry lists genes read from a pathway figure of a published paper.

PMC3309495 F2: GYS2, UCHL1, AGT, DPP4, GCK
PMC3309723 F5: PARG, SOX2, STAT3, PARP1, LIF, NANOG, FGF4
PMC3309773 F1: STAT1, IFITM1, STAT2, AKT1, IRF9, ISG15, EMSY
PMC6372777 F2: GSK3B, TPH1, APC, HTR1B, HTR2C, CLOCK, ATF4
PMC3118759 F5: AR, ATXN3, GSK3B, BDNF, HTT, ATXN1, NGF
PMC3310826 F16: PC, DGAT1, LPCAT2, LCAT, LPA
PMC5354695 F1: FOXC1, CDK6, CDH1, DNMT3B, PTEN, EZH2, TSHR
PMC3311240 F11: PAK1, AKT1, RAC1, SOST, GRB2, PDK1, CDC42
PMC3312242 F1: RELA, CYLD, CXCR1, STAT3, IL6R, PTEN
PMC3312283 F2: STAT3, AKT1, VCAM1, ICAM1, JAK2
PMC3312480 F1: IL22, IL21, TH, APC, SMAD4, IL22B, SMAD7
PMC3312677 F8: RIPPLY2, LFNG, MESP2, MAML1, TBX6, EPHA4
PMC3313080 F2: UNK, GC, ATF6, ATF4, ATG12
PMC4648381 F2: PARG, MPG, MGMT, PARP2, ELL
PMC3317170 F1: SOCS3, TLR2, MYD88, IL10, TLR4
PMC8016624 F4: ELF2, CAT, MLST8, MTOR, EIF2A, ATG12
PMC3317229 F4: JUND, SRC, MAX, MAPKAPK2, MAPKAPK3, OSM, CD14, JUNB
PMC3317271 F1: BAX, FADD, TNF, TRAF2, ROS1, BID
PMC3318612 F8: MYD88, AIM2, IRF3, TLR9, DDX41, IRF7, POLI
PMC3319358 F1: MAG, BLM, DGAT2, DGAT1, GPAT4, GPAT3
PMC3321211 F4: CASP9, CASP7, XIAP, BAX, CASP3, BID
PMC5884799 F7: IL1B, RELA, IFNA14, CD40, IL6, STAT3, SERPING1, TNF
PMC3322137 F3: BAD, PTEN, CRK, BRAF, VASP
PMC3322338 F1: SOCS3, MYD88, IRAK2, CXCR4, TRAF6, IRAK1, IRAK4, TLR4
PMC3322527 F7: SKI, SMAD4, GSC, TFE3, SMAD7, NODAL
PMC3323126 F3: LATS2, LATS1, TAFAZZIN, MST1, EGFR, SAV1, CD44, LAT
PMC6341264 F3: TLR2, SMAD3, MYD88, IL37, TLR4
PMC3245201 F1: FGR, LYN, SYK, BTK, PLCG2, HCK, CD44
PMC3500439 F1: IL4, YY1, WNT11, IGF1, TSC1, MTOR
PMC3324360 F5: TGFB1, SMAD3, ATF3, TGFB2, ID1, BAMBI, DDIT3, TGFBR1
PMC3324906 F1: SMAD3, SMAD2, GSK3B, APC, SMAD4, CDH1
PMC3325226 F3: RELA, MYC, HMGB1, AHR, IL18, CP, PPARGC1A, TLR4
PMC4148087 F7: CCND1, ATM, BRCA1, BRCA2, MDM2
PMC3328216 F1: UNK, ROCK1, STK25, ROCK2, CCM2
PMC3328638 F1: G6PD, TIGAR, G6PDX, PDK1, TKT, HK2
PMC3328674 F1: TBC1D1, NDUFB6, PPARG, RAC1, NRF1, PDK1, MTOR, HK2
PMC3328790 F1: SMAD3, SMAD2, SMAD4, CCN2, TGFBR1, TGFBR2, TGFBR3, RUNX2
PMC7525004 F3: GSK3B, APC, WNT3A, LRP6, LRP5, WNT3, NEUROD1
PMC3328896 F2: ZAP70, LCK, CD4, APC, CD28, PLCG1, FYN
PMC3328908 F10: GSN, EGF, DAP, APC, CRK
